# chromosome

Organism: Gallus gallus
Source: Gene Ontology annotations
Aspect: cellular component
Further genes annotated only to more specific terms: 673
Evidence codes: EXP inferred from experiment; IBA biological aspect of ancestor; IDA direct assay; IEA electronic annotation; ISS sequence or structural similarity; TAS traceable author statement

A structure composed of a very long molecule of DNA and associated proteins (e.g. histones) that carries hereditary information.

Genes annotated directly (13):
- A0A8V0X885: is active in, IEA
- CIP2A (cellular inhibitor of PP2A): is active in, IEA; ISS | located in, ISS; IEA
- DMC1 (DNA meiotic recombinase 1): is active in, IEA | located in, IEA
- ELOF1 (elongation factor 1 homolog): is active in, IEA
- HP1BP3 (heterochromatin protein 1 binding protein 3): is active in, IBA | located in, IEA; ISS
- HPRT1 (hypoxanthine phosphoribosyltransferase 1): located in, IDA PMID:10198428
- INCENP (inner centromere protein): located in, EXP PMID:8408220; IEA
- INTS15 (integrator complex subunit 15): is active in, IEA
- PARP3 (poly(ADP-ribose) polymerase family member 3): located in, EXP PMID:27530147; IEA
- PGK2 (phosphoglycerate kinase 2): located in, TAS PMID:10198428
- SPO11 (SPO11, initiator of meiotic double stranded breaks): is active in, IEA | located in, IEA
- TOP2A (topoisomerase (DNA) II alpha): is active in, IBA | located in, IDA PMID:11453553
- UVSSA (UV stimulated scaffold protein A): is active in, IBA | located in, IEA; ISS

Genes annotated directly: located in, ISS; IEA (24):
- ARGLU1 (arginine and glutamate rich 1)
- BRD7 (bromodomain containing 7)
- CFDP1 (craniofacial development protein 1)
- CHEK1 (checkpoint kinase 1)
- DNMT3A (DNA methyltransferase 3 alpha)
- H2AFYMACROH2A1 (macroH2A.1 histone)
- HMCES (5-hydroxymethylcytosine binding, ES cell specific)
- IRF2 (interferon regulatory factor 2)
- LLPH (LLP homolog, long-term synaptic facilitation factor)
- MAD2L2 (mitotic arrest deficient 2 like 2)
- MRE11 (MRE11 homolog, double strand break repair nuclease)
- MSL2 (MSL complex subunit 2)
- NBN (nibrin)
- NR5A2 (nuclear receptor subfamily 5 group A member 2)
- PPP2CB (protein phosphatase 2 catalytic subunit beta)
- PRIMPOL (primase and DNA directed polymerase)
- RAD51 (RAD51 recombinase)
- RAD51AP1 (RAD51 associated protein 1)
- RIF1 (replication timing regulatory factor 1)
- RTFDC1 (replication termination factor 2 domain containing 1)
- SAMHD1 (SAM and HD domain containing deoxynucleoside triphosphate triphosphohydrolase 1)
- UFL1 (UFM1 specific ligase 1)
- WDR82 (WD repeat domain 82)
- XRCC6 (X-ray repair cross complementing 6)

Genes annotated directly: located in, IEA (230):
ERCC5, P84553, EME2, CNTD1, HMGB2, REC114, SELENOO, TET1, KDM2B, UBQLN4, PPP1R7, SHOC1, H1-03, SYCE2, SIN3A, NSMCE4A, NCAPD2, SETD5, ERCC8, MYCL, ZNF830, STAG1, NABP2, NSD1, SYCP1,
ERCC4, WHSC1L1, NIFK, GINS3, MCM2, SMC2, CLOCK, NABP1, WHSC1, RCC1, H2BC38, A0A8V0YA49, H2BK1, MBD5, NOC2L, RNF138, KDM1A, WAPL, A0A8V0YH91, ESCO1, SERPINB10B, UHRF2, GINS1, G2E3, UTP6,
POLQ, UBAP2, SHLD2, PRPF4B, HSF5, A0A8V0YLZ9, ZNF143, RFC3, TOP3A, SPRTN, XRCC4, BOD1, GON4L, TEX12, H1-1R, SETMAR, UBAP2L, H2B-VII, H4C37, ASB7, SETDB1, HDAC8, PUM3, LOC107050768, DDX27,
UBR2, STAG3, NEIL3, SMC3, CTPS1, A0A8V0Y8Y5, ZMYND11, PAXIP1, CENPH, SRPK2, ZNF410, MACROH2A2, ACTR8, BOP1, PBRM1, F1P5G5, SMC1B, DTL, A0A8V0YDA5, SMC4, SUV39H2, HORMAD2, RBBP8, SMARCAD1, P15340,
CHD1L, ZMYND8, FSAF1, SRBD1, EHMT1, A0A8V0X4X8, H2B-I, LOC100858984, H3-3B, HMGB3, RAD21, SETDB2, TADA2A, MEIOB, EBNA1BP2, OARD1, HTATSF1, P02263, KIF4B, MPHOSPH10, RAD21L1, FBXO11, TASOR2, BMS1, EME1,
NFAT5, H1-0, RAD17, H1-01, ASH1L, RNF8, MAD2L1, H2AFB2, GNL3, SMC6, INTS8, POLR1B, SHLD3, HELB, SGF29, H1-1L, JADE1, TRIM37, BRD2, ADNP, TOPBP1, NCAPG, A0A8V0X2U7, UHRF1, HMG20B,
PHF14, KDM1B, H3-3A, CRAMP1, MEI4, SIRT2, POLR1A, SMCHD1, A0A8V0X683, UTP4, NOL6, UBAP2L2, ZBTB46, H2AZ2, NONO, ZBTB48, TOP1MT, A0A8V0YF45, H2A2BL, NCAPH, CENPE, DNTTIP1, SPATA22, ZNF618, RBM19,
GSG2, H2AX, TET2, RPF2, TEX11, ZNF76, PWP1, DDX18, H2AZ1, ESCO2, BRIX1, TET3, HIST1H2B5L, BYSL, SMC5, BOD1L1, KMT5A, H1-010, ZBTB38, HSF2BP, A0A8V0YVZ5, HMGB1, HMGA1, POGZ, P35062,
ZEB2, STAG2, ZNF512B, H4C38, ZC3H4, KMT5B, SEPHS1, MCM3AP, DMAP1, XRCC5, MSH2, SURF6, RBBP6, HPF1, INO80, MBD2, H2BC35, NELFE, RNF2, P09987, HORMAD1, TOP1, H2AC39, CDYL, TASOR,
HELQ, GTF2B, POLE2, HELLS, ZNF512

Genes annotated directly: is active in, IBA (8):
- BLM (Bloom syndrome RecQ like helicase)
- RECQL (RecQ like helicase)
- RRP1B (ribosomal RNA processing 1B)
- TOP2B (topoisomerase (DNA) II beta)
- ATM (ATM serine/threonine kinase)
- TRIP13 (thyroid hormone receptor interactor 13)
- WRN (Werner syndrome RecQ like helicase)
- LOC101748706 (ATP-dependent DNA helicase Q4-like)

Genes annotated directly: located in, IEA; ISS (15):
ADPRHL2 DDB2 DNMT1 FBXO18 GLYR1 HDAC3 INTS7 LOXL2 MCM3 MMS22L PARP1 SETD1A SSRP1 TGM2 USP7

Genes annotated directly: is active in, IBA | located in, IEA (5):
ATR C1orf146 RECQL5 SETD2 SETD7

Identifier: GO:0005694
Parent terms: is a intracellular membraneless organelle
Child terms with annotated genes: nuclear chromosome (149); mitochondrial chromosome (2); chromatin (526); condensed chromosome (185); condensin complex (8); sex chromosome (5); origin recognition complex (8); replication fork (59); polytene chromosome (1); cohesin complex (11); autosome (3); Rad17 RFC-like complex (4); Ctf18 RFC-like complex (6); Elg1 RFC-like complex (3); RecQ family helicase-topoisomerase III complex (4); site of DNA damage (95); chromosomal region (248)
